# ecd

Organism: Homo sapiens
Source: Harmonizome dataset GeneRIF Biological Term Annotations
Set type: biological term
Association: gene-biological term associations from literature-supported statements describing functions of genes
Measurement: association by literature curation

ecdysoneless homolog (Drosophila).  (NCBI Entrez Gene Database, 11319)

Genes (14):
- ACVR2A (activin A receptor type 2A)
- ADAM18 (ADAM metallopeptidase domain 18)
- ATP6AP2 (ATPase H+ transporting accessory protein 2)
- BECN1 (beclin 1)
- BMP7 (bone morphogenetic protein 7)
- CASR (calcium sensing receptor)
- CDH1 (cadherin 1)
- CTNNA1 (catenin alpha 1)
- ECD (ecdysoneless cell cycle regulator)
- EGFR (epidermal growth factor receptor)
- ERBB2 (erb-b2 receptor tyrosine kinase 2)
- IGKV2-26 (immunoglobulin kappa variable 2-26 (pseudogene))
- PTH1R (parathyroid hormone 1 receptor)
- SNAI1 (snail family transcriptional repressor 1)
